Compound: paxilline
Species: Homo sapiens
Database: DSigDB
Evidence: ChEMBL activity

Targets (1):
- EHMT2 (euchromatic histone lysine methyltransferase 2): Potency 31622.8 nM
